# PMC3470785-NIHMS377161-supplement-12.pdf-311-TCF3 TCF3

Organism: Homo sapiens
Source: Enrichr library Rummagene transcription factors
Set type: gene sets mined from supplementary tables of open-access papers
Resource: https://rummagene.com/

Genes (21):
PCDH1 CDC42BPA POGZ SLC8A2 PDGFRA SULT1A3 MACF1 SULT1A1 PHTF1 EMX1 LFNG SULT1A2 SULT1A4 TADA3 SLC12A3 TRAPPC10 WFDC8 DNAH3 SMARCA1 PPFIA3 MRTFA

Study: PMC3470785
